Organism: Mus musculus
Source: miEAA, GO Annotations indirect mature

microRNAs (1):
mmu-miR-297a-5p

microRNA set: chaperone mediated protein folding independent of cofactor (GO:0051086)
